sphingosine-1-phosphate receptor signaling pathway
Gallus gallus, Gene Ontology annotations

A G protein-coupled receptor signaling pathway initiated by sphingosine-1-phosphate binding to its receptor on the surface of a cell, and ending with the regulation of a downstream cellular process, e.g. transcription.

Identifier: GO:0003376
Synonyms: S1P receptor signaling pathway; S1P-activated G-protein coupled receptor signaling pathway; S1P-activated GPCR signaling pathway; S1P-stimulated signal transduction pathway
Parent terms: is a G protein-coupled receptor signaling pathway; is a sphingolipid mediated signaling pathway
Aspect: biological process
Evidence codes: IBA biological aspect of ancestor; IEA electronic annotation

Genes annotated directly (3):
- S1PR1 (sphingosine-1-phosphate receptor 1): involved in, IBA; IEA
- SPNS2 (spinster homolog 2): involved in, IBA
- S1PR2 (sphingosine-1-phosphate receptor 2): involved in, IBA; IEA

Genes annotated directly: involved in, IEA (5):
S1PR3, RAC1, S1PR4, PIK3CG, EZR
